regulation of somatostatin secretion
Mus musculus, Gene Ontology annotations

Any process that modulates the rate, frequency, extent of the regulated release of somatostatin from secretory granules in the D cells of the pancreas.

Identifier: GO:0090273
Parent terms: is a regulation of peptide hormone secretion
Regulates: regulates somatostatin secretion
Child terms with annotated genes: positive regulation of somatostatin secretion (4); negative regulation of somatostatin secretion (2)
Aspect: biological process
Evidence codes: IMP mutant phenotype

Genes annotated directly (2):
- Cacna1e (calcium channel, voltage-dependent, R type, alpha 1E subunit): acts upstream of or within, IMP (regulates somatostatin secretion) PMID:17369816
- Kcnk16 (potassium channel, subfamily K, member 16): involved in, IMP PMID:29402588

Further genes annotated to more specific terms (6):
Adcyap1, Cckar, Cckbr, Ffar4, Irs1, Sct
